# AC016629.8

Organism: Homo sapiens
Source: miEAA, NPInter mature

microRNAs (9):
hsa-miR-497-3p, hsa-miR-103a-2-5p, hsa-miR-16-1-3p, hsa-miR-665, hsa-miR-424-5p, hsa-miR-503-3p, hsa-miR-195-3p, hsa-miR-7-2-3p, hsa-miR-15b-5p
